Organism: Mus musculus
Source: TFLink, small-scale evidence

Targets (8):
- Fezf2 (Fez family zinc finger 2): chromatin immunoprecipitation assay, inferred by curator [GTRD, TRRUST]; PMID 29087512, 27924024, 25344075
- Hoxb8 (homeobox B8): chromatin immunoprecipitation assay, inferred by curator [GTRD, TRRUST]; PMID 12183370, 29087512, 27924024
- Hoxb4 (homeobox B4): chromatin immunoprecipitation assay, inferred by curator [GTRD, TRRUST]; PMID 12183370, 29087512, 27924024
- Zfp42 (zinc finger protein 42): inferred by curator [TRRUST]; PMID 29087512, 18493325
- Sox2 (SRY (sex determining region Y)-box 2): inferred by curator [TRRUST]; PMID 29087512, 18493325
- Trp63 (transformation related protein 63): chromatin immunoprecipitation assay, inferred by curator [GTRD, TRRUST]; PMID 24742605, 29087512, 27924024
- Hoxb6 (homeobox B6): chromatin immunoprecipitation assay, inferred by curator [GTRD, TRRUST]; PMID 12183370, 29087512, 27924024
- Scnn1a (sodium channel, nonvoltage-gated 1 alpha): inferred by curator [TRRUST]; PMID 29087512, 24070375

Transcription factor: Rnf2 (ring finger protein 2)
